# Zfp654 (zinc finger protein 654)

Organism: Mus musculus
Source: DoRothEA, low-confidence levels D and E
Confidence scale: A (highest, curated) to E (lowest, predicted from motifs or co-expression)

Confidence E, positive mode of regulation (422):
2410004B18Rik, Abi1, Aebp2, Aff4, Aftph, Ago3, Ahctf1, AI597479, Ankrd12, Ankrd13c, Anp32e, Ap4e1, Appl1, Arfgef1, Arhgap5, Arid2, Arid4a, Arid4b, Arih1, Ark2n, Arl13b, Arl5b, Arl8b, Atad1, Atad2b,
Atf2, Atg12, Atl2, Atp11b, Atp5me, Atp6v1c1, Atrx, Atxn7, AW549877, Bach1, Bag4, Baz1a, Bclaf1, Bdp1, Birc2, Bloc1s6, Braf, Brd10, Brwd1, Camsap2, Cand1, Capn7, Casp8ap2, Cbfb, Cbx3,
Ccar1, Ccdc186, Ccnt1, Ccnt2, Ccp110, Cd2ap, Cdc73, Cdk17, Cep350, Cggbp1, Chic2, Chordc1, Cldnd1, Clint1, Cnot2, Cnot4, Cnot6l, Cnot8, Cops2, Cox6b1, Crbn, Crebrf, Csnk1g3, Ctdspl2, Cttnbp2nl,
Cwc22, Cyld, Dcaf10, Dcaf17, Dcp2, Dctn4, Dcun1d4, Dennd4a, Dennd6a, Dgkh, Dicer1, Dis3, Dnajb14, Dnajc21, Dusp11, Dyrk1a, E2f5, Ecd, Edem3, Eea1, Elf1, Elf2, Elk4, Emc2, Emsy,
Ero1b, Esco1, Etnk1, Exoc5, Fam133b, Fam135a, Fam199x, Fam241a, Fam91a1, Far1, Fbxo28, Fbxo3, Fbxw7, Fcho2, Fem1c, Fgfr1op2, Fmr1, Fnbp4, Fndc3b, Fnta, Foxj3, Fubp1, Fyttd1, Gan, Gna13,
Golt1b, Gpatch2, Gpatch2l, Gpd2, Gtf2a1, Gxylt1, Hapstr1, Haus6, Heca, Helz, Hnrnpd, Hook3, Hycc1, Hycc2, Ice2, Ikzf2, Ikzf5, Ints6, Ipmk, Irf2, Itch, Itsn2, Jmjd8, Katnbl1, Kbtbd2,
Kctd9, Kdm3a, Kdm7a, Kin, Klhl28, Kmt2e, Krit1, Larp1b, Larp4, Lcorl, Lemd3, Lgals8, Lin54, Lin7c, Lysmd3, Malt1, Man2a1, Map3k2, Map3k7, Map4k3, Map4k5, Marchf5, Marchf7, Med13, Med13l,
Med17, Med21, Mex3c, Mib1, Mier1, Mier3, Mindy2, Mkln1, Morc3, Mosmo, Mtf2, Mynn, N4bp2l1, N4bp2l2, Naa16, Naa25, Naa30, Naa35, Napb, Nck1, Ndufb7, Nek7, Nipbl, Nmd3, Nol8,
Npat, Nsd3, Nt5c3, Nufip2, Nup54, Nup58, Osbpl8, Otud4, Otud6b, Oxr1, Oxsr1, P4ha1, Pank3, Papola, Papolg, Patl1, Paxbp1, Pcnp, Pds5a, Pepd, Pex13, Phc3, Phf10, Phf20l1, Phf3,
Phf6, Phip, Pi4k2b, Pik3c2a, Pik3ca, Pikfyve, Plekha1, Plekha3, Plekha8, Pm20d2, Pnpla8, Poc1b, Polk, Polr2e, Polr2m, Ppig, Ppil4, Ppm1d, Ppp1r15b, Ppp2r2a, Ppp2r5e, Ppp3cc, Ppp4r3a, Ppp4r3b, Prkci,
Prkd3, Prpf4b, Prrc2c, Prrg1, Psmc6, Ptar1, Ptbp3, Ptpn12, Pum2, Pura, Purb, Pus10, Qki, R3hcc1l, Rab18, Rab21, Rab33b, Rab3gap2, Rab5a, Ralgapa1, Ranbp9, Rapgef6, Rasa2, Rb1cc1, Rbak,
Rbm27, Rbm7, Rc3h1, Rc3h2, Rcor1, Rev3l, Rictor, Rif1, Riok3, Rlf, Rlim, Rnf111, Rnf114, Rnf138, Rnf138rt1, Rnf168, Rnf217, Ro60, Rprd1a, Rps6kb1, Rsbn1, Rsf1, Rspry1, Rsrc2, Rufy2,
Rybp, Samd8, Samtor, Sav1, Scaf11, Scaf4, Scyl2, Sec24a, Sec24b, Senp5, Senp6, Shoc2, Siah1a, Siah1b, Slc30a7, Slc36a4, Slk, Smad2, Smad5, Smc5, Smchd1, Smg1, Smndc1, Smurf2, Snrnp27,
Snx13, Sp3, Spopl, Srrm1, Stag2, Strn3, Stx17, Styx, Supt20, Suz12, Taf1d, Taf4b, Tank, Taok1, Tbc1d15, Tbc1d23, Tbk1, Tdg, Tlk1, Tlk2, Tmem170, Tmem41b, Tmf1, Tmtc3, Tnks2,
Topors, Traf6, Trappc1, Trim23, Tsnax, Ttc33, Tut4, Tut7, Txlng, U2surp, Uba6, Ube2b, Ube2d3, Ube2w, Ubqln1, Ubxn4, Ufm1, Uhmk1, Usp12, Usp15, Usp32, Usp47, Usp8, Vcpip1, Vezt,
Vps26a, Vps37a, Vrk2, Wac, Wapl, Washc4, Wasl, Wdr26, Xrn1, Yaf2, Yipf4, Yod1, Ythdc1, Zbtb11, Zbtb26, Zbtb35, Zbtb41, Zbtb42, Zbtb44, Zc3h14, Zc3h15, Zc3h7a, Zcchc7, Zdbf2, Zdhhc17,
Zfc3h1, Zfp12, Zfp148, Zfp207, Zfp277, Zfp292, Zfp326, Zfp422, Zfp451, Zfp458, Zfp459, Zfp638, Zfp644, Zfp712, Zfp729a, Zfp729b, Zfp748, Zfp759, Zfp791, Zfp800, Zmym5, Zup1
